Organism: Caenorhabditis elegans
Source: WormBase development annotations

Genes expressed at this stage: WBPaper00040986 (35):
- aptf-4 (Transcription factor aptf-4)
- B0310.2 (C2H2-type domain-containing protein;Putative zinc finger protein B0310.2)
- die-1 (C2H2-type domain-containing protein)
- egl-27 (Egg-laying defective protein 27;GATA-type domain-containing protein)
- end-3 (GATA-type domain-containing protein)
- eor-1 (C2H2-type domain-containing protein;Zinc finger protein)
- F38C2.7 (C3H1-type domain-containing protein)
- his-72 (Histone H3.3 type 2)
- hlh-1 (Myoblast determination protein 1 homolog)
- hlh-26 (Helix-loop-helix protein 26)
- hmg-11 (HMG)
- hnd-1 (Hand transcription factor 1)
- hsp-3 (Heat shock 70 kDa protein C)
- lin-13 (Zinc finger protein lin-13)
- lsy-27 (Zinc finger protein lsy-27)
- med-2 (GATA-type domain-containing protein)
- nhr-2 (Nuclear hormone receptor family member nhr-2)
- nhr-25 (Nuclear hormone receptor family member nhr-25)
- nhr-57 (Nuclear hormone receptor family member nhr-57)
- pal-1 (Homeobox protein pal-1)
- pes-1 (Forkhead box protein pes-1)
- pha-4 (Defective pharyngeal development protein 4)
- ref-1 (Regulator of fusion ref-1)
- sdc-2 (Sex determination and dosage compensation protein sdc-2)
- sdz-28 (BTB domain-containing protein)
- sdz-38 (C2H2-type domain-containing protein)
- sea-1 (T-box transcription factor 18)
- skr-8 (Skp1-related protein)
- tbx-11 (Putative T-box protein 11)
- tbx-35 (T-box transcription factor tbx-35)
- tbx-37 (T-box protein 37)
- tbx-38 (T-box protein 38)
- tbx-8 (T-box transcription factor tbx-8)
- tps-2 (Alpha,alpha-trehalose-phosphate synthase;Trehalose-6-phosphate phosphatase C-terminal domain-containing protein)
- ZK185.1 (C2H2-type domain-containing protein;Coiled-coil domain-containing protein 52)

Life stage: 121 min post first-cleavage Ce
The time period encompassing the 121st minute post first cleavage at 20 Centigrade with respect to Sulston's lineage tree.
Identifier: WBls:0000232
Parent terms: is a occurrent; is a C. elegans life stage occurring during gastrulation; part of gastrulating embryo Ce
